Transcription factor: Smad2 (SMAD family member 2) (part 4 of 4)
Species: Mus musculus
Database: TFLink, small- and large-scale evidence

Targets, continued:
Sertad3, Sertad4, Sertm1, Sesn1, Sesn2, Sesn3, Sestd1, Set, Setbp1, Setd1a, Setd1b, Setd2, Setd3, Setd5, Setd6, Setd7, Setdb2, Setmar, Setx, Sez6, Sez6l, Sez6l2, Sf1, Sf3a1, Sf3a2,
Sf3a3, Sf3b1, Sf3b2, Sf3b3, Sf3b4, Sf3b6, Sfi1, Sfmbt1, Sfmbt2, Sfn, Sfpq, Sfr1, Sfrp1, Sfrp2, Sfrp4, Sfswap, Sft2d1, Sft2d2, Sfxn1, Sfxn2, Sfxn3, Sfxn4, Sfxn5, Sgcb, Sgcd,
Sgce, Sgf29, Sgip1, Sgk1, Sgk3, Sgms1, Sgms2, Sgo1, Sgo2, Sgo2b, Sgpl1, Sgpp2, Sgsh, Sgsm1, Sgsm2, Sgsm3, Sgta, Sgtb, Sh2b1, Sh2b2, Sh2b3, Sh2d3c, Sh2d4b, Sh2d5, Sh3bgrl,
Sh3bgrl2, Sh3bp1, Sh3bp2, Sh3bp4, Sh3bp5, Sh3bp5l, Sh3d19, Sh3gl1, Sh3gl2, Sh3gl3, Sh3glb1, Sh3glb2, Sh3kbp1, Sh3pxd2a, Sh3rf1, Sh3tc1, Sh3tc2, Sh3yl1, Shank1, Shank2, Shank3, Sharpin, Shb, Shc1, Shc2,
Shc4, Shcbp1, Shcbp1l, Shd, She, Shf, Shfl, Shisa2, Shisa3, Shisa4, Shisa5, Shisa6, Shisa7, Shisal2a, Shisal2b, Shkbp1, Shld1, Shld2, Shmt1, Shmt2, Shoc2, Shox2, Shprh, Shq1, Shroom1,
Shroom2, Shroom3, Shroom4, Shtn1, Siae, Siah1a, Sidt2, Sigirr, Sigmar1, Sik1, Sik2, Sik3, Sike1, Sil1, Simc1, Sin3a, Sin3b, Sinhcaf, Sipa1, Sipa1l1, Sipa1l3, Sir2l1, Siral2, Sirpa, Sirt1,
Sirt2, Sirt3, Sirt4, Sirt6, Sirt7, Siva1, Six1, Six2, Six4, Six5, Six6, Ska1, Ska2, Ska3, Skap1, Skap2, Ski, Skic2, Skic3, Skic8, Skida1, Skil, Skor1, Skp1, Skp2,
Slain1, Slain2, Slbp, Slc10a4, Slc10a4-ps, Slc10a7, Slc11a1, Slc11a2, Slc12a2, Slc12a4, Slc12a5, Slc12a6, Slc12a7, Slc12a8, Slc12a9, Slc13a2, Slc13a3, Slc13a4, Slc13a5, Slc14a1, Slc14a2, Slc15a4, Slc16a1, Slc16a10, Slc16a13,
Slc16a2, Slc16a3, Slc16a4, Slc16a5, Slc16a6, Slc16a9, Slc17a5, Slc17a6, Slc17a7, Slc17a9, Slc18a3, Slc19a1, Slc19a2, Slc19a3, Slc1a2, Slc1a3, Slc1a4, Slc1a5, Slc1a6, Slc20a1, Slc20a2, Slc22a15, Slc22a17, Slc22a21, Slc22a22,
Slc22a23, Slc22a4, Slc22a5, Slc22a7, Slc22a8, Slc23a2, Slc23a4, Slc24a2, Slc24a3, Slc24a4, Slc25a1, Slc25a10, Slc25a11, Slc25a12, Slc25a13, Slc25a14, Slc25a15, Slc25a16, Slc25a17, Slc25a19, Slc25a20, Slc25a21, Slc25a22, Slc25a23, Slc25a25,
Slc25a26, Slc25a27, Slc25a28, Slc25a29, Slc25a3, Slc25a30, Slc25a31, Slc25a32, Slc25a33, Slc25a35, Slc25a36, Slc25a38, Slc25a39, Slc25a4, Slc25a40, Slc25a42, Slc25a44, Slc25a45, Slc25a46, Slc25a5, Slc25a51, Slc25a53, Slc26a11, Slc26a2, Slc26a5,
Slc26a6, Slc26a9, Slc27a1, Slc27a2, Slc27a3, Slc27a4, Slc27a6, Slc29a1, Slc29a2, Slc29a3, Slc29a4, Slc2a1, Slc2a13, Slc2a3, Slc2a4, Slc2a5, Slc2a6, Slc2a8, Slc2a9, Slc30a1, Slc30a2, Slc30a3, Slc30a4, Slc30a5, Slc30a6,
Slc30a7, Slc30a9, Slc31a1, Slc31a2, Slc32a1, Slc33a1, Slc33a2, Slc35a1, Slc35a2, Slc35a3, Slc35a4, Slc35a5, Slc35b1, Slc35b2, Slc35b3, Slc35b4, Slc35d1, Slc35d2, Slc35e1, Slc35e2, Slc35e3, Slc35f1, Slc35f2, Slc35f3, Slc35f5,
Slc35f6, Slc35g1, Slc35g2, Slc35h1, Slc36a1, Slc36a2, Slc36a4, Slc37a1, Slc37a2, Slc37a3, Slc38a1, Slc38a10, Slc38a12, Slc38a2, Slc38a3, Slc38a4, Slc38a6, Slc38a7, Slc38a9, Slc39a1, Slc39a10, Slc39a11, Slc39a13, Slc39a14, Slc39a2,
Slc39a3, Slc39a4, Slc39a6, Slc39a7, Slc39a8, Slc39a9, Slc3a2, Slc40a1, Slc41a1, Slc41a2, Slc41a3, Slc43a1, Slc43a2, Slc43a3, Slc44a1, Slc44a2, Slc44a3, Slc45a3, Slc45a4, Slc46a1, Slc46a2, Slc46a3, Slc48a1, Slc49a4, Slc4a11,
Slc4a1ap, Slc4a2, Slc4a3, Slc4a4, Slc4a5, Slc4a7, Slc4a8, Slc50a1, Slc52a2, Slc52a3, Slc5a11, Slc5a3, Slc5a5, Slc5a6, Slc5a8, Slc5a9, Slc60a1, Slc60a2a, Slc60a2b, Slc60a2c, Slc61a1, Slc66a1, Slc66a2, Slc66a3, Slc68a1,
Slc68a2, Slc6a11, Slc6a13, Slc6a15, Slc6a16, Slc6a17, Slc6a19, Slc6a21, Slc6a3, Slc6a4, Slc6a5, Slc6a6, Slc6a7, Slc6a8, Slc6a9, Slc71a2, Slc72a1, Slc75a1, Slc7a1, Slc7a2, Slc7a3, Slc7a5, Slc7a6, Slc7a6os, Slc7a7,
Slc7a8, Slc8a2, Slc8b1, Slc9a1, Slc9a2, Slc9a3, Slc9a6, Slc9a7, Slc9a8, Slc9a9, Slc9b1, Slc9b2, Slc9d1, Slco1a5, Slco3a1, Slco4a1, Slco4c1, Slco5a1, Slf1, Slf2, Slfn9, Slirp, Slit1, Slit2, Slit3,
Slitrk5, Slk, Slmap, Slpi, Sltm, Slx1b, Slx4, Slx4ip, Slx9, Smad1, Smad2, Smad3, Smad4, Smad5, Smad6, Smad7, Smad9, Smagp, Smap1, Smap2, Smarca4, Smarca5, Smarcad1, Smarcal1, Smarcb1,
Smarcc1, Smarcc2, Smarcd1, Smarcd2, Smarcd3, Smarce1, Smc2, Smc3, Smc4, Smc5, Smc6, Smchd1, Smcp, Smcr8, Smdt1, Smg1, Smg5, Smg6, Smg7, Smg8, Smg9, Smim1, Smim10l1, Smim10l2a, Smim11,
Smim12, Smim13, Smim14, Smim15, Smim19, Smim20, Smim26, Smim29, Smim3, Smim30, Smim33, Smim43, Smim5, Smim7, Smim8, Smn1, Smndc1, Smo, Smoc1, Smox, Smpd1, Smpd2, Smpd3, Smpd4, Smpd5,
Smpdl3b, Sms, Smtn, Smtnl2, Smu1, Smurf1, Smurf2, Smyd1, Smyd2, Smyd3, Smyd4, Smyd5, Snai1, Snai2, Snai3, Snap23, Snap25, Snap29, Snap47, Snap91, Snapc1, Snapc2, Snapc3, Snapc4, Snapc5,
Snapin, Snca, Sncaip, Sncb, Snd1, Sned1, Snf8, Snhg11, Snhg16, Snip1, Snn, Snph, Snrk, Snrnp200, Snrnp25, Snrnp27, Snrnp35, Snrnp40, Snrnp48, Snrnp70, Snrpa, Snrpa1, Snrpb, Snrpb2, Snrpc,
Snrpd1, Snrpd2, Snrpd3, Snrpe, Snrpf, Snrpg, Snta1, Sntb2, Sntg1, Sntg2, Snu13, Snupn, Snw1, Snx1, Snx10, Snx11, Snx12, Snx13, Snx14, Snx15, Snx16, Snx17, Snx18, Snx19, Snx2,
Snx21, Snx22, Snx24, Snx25, Snx27, Snx29, Snx3, Snx30, Snx32, Snx33, Snx4, Snx5, Snx6, Snx7, Snx8, Snx9, Soat1, Soat2, Sobp, Socs1, Socs2, Socs3, Socs4, Socs5, Socs6,
Socs7, Sod2, Son, Sorbs1, Sorbs3, Sorcs1, Sorcs2, Sord, Sorl1, Sort1, Sos1, Sos2, Sowahb, Sowahc, Sox1, Sox10, Sox11, Sox12, Sox13, Sox14, Sox15, Sox17, Sox21, Sox30, Sox4,
Sox5, Sox6, Sox7, Sox8, Sox9, Sp1, Sp2, Sp3, Sp4, Sp5, Sp6, Sp9, Spa17, Spaca1, Spaca6, Spaca7, Spaca9, Spag11, Spag16, Spag4, Spag5, Spag6, Spag7, Spag9, Sparc,
Spart, Spast, Spata1, Spata13, Spata17, Spata18, Spata2, Spata20, Spata22, Spata24, Spata2l, Spata3, Spata33, Spata4, Spata6, Spata6l, Spata7, Spats1, Spats2, Spc24, Spc25, Spcs1, Spcs2, Spcs3, Spdl1,
Spdya, Spdye4b, Specc1, Specc1l, Spef1, Speg, Spg11, Spg21, Spg7, Sphk1, Sphk2, Sphkap, Spic, Spice1, Spidr, Spin1, Spin4, Spindoc, Spink1, Spink10, Spink2, Spink4, Spink5, Spint1, Spint2,
Spire2, Spmap2l, Spmip2, Spmip7, Spmip8, Spns1, Spns2, Spo11, Spock1, Spon1, Spop, Spout1, Spp1, Sppl2b, Sppl3, Spr, Spred1, Spred2, Spred3, Spring1, Sprn, Sprr1a, Sprr4, Sprtn, Spry1,
Spry2, Spry4, Spryd3, Spryd4, Spryd7, Spsb1, Spsb2, Spsb3, Spsb4, Spta1, Sptan1, Sptb, Sptbn1, Sptbn4, Sptlc1, Sptlc2, Sptssa, Spty2d1, Sqle, Sqor, Sqstm1, Sra1, Src, Srcap, Srcin1,
Srd5a1, Srd5a3, Srebf1, Srebf2, Srek1ip1, Srf, Srfbp1, Srgap1, Srgap2, Srgap3, Srgn, Sri, Srl, Srm, Srp14, Srp19, Srp68, Srp72, Srp9, Srpk1, Srpk2, Srpra, Srprb, Srr, Srrd,
Srrm1, Srrm2, Srrm3, Srrm4, Srrt, Srsf1, Srsf10, Srsf11, Srsf12, Srsf2, Srsf3, Srsf4, Srsf5, Srsf6, Srsf7, Srsf9, Srxn1, Ss18, Ss18l2, Ssb, Ssbp1, Ssbp2, Ssbp3, Ssbp4, Ssc4d,
Ssc5d, Ssh1, Ssh2, Ssh3, Ssmem1, Ssna1, Sspn, Sspo, Ssr1, Ssr2, Ssr4, Ssrp1, Sstr3, Sstr5, Ssu2, Ssu72, Ssx2ip, St13, St14, St18, St3gal2, St3gal3, St3gal4, St3gal5, St3gal6,
St6gal1, St6gal2, St6galnac2, St6galnac3, St6galnac4, St6galnac5, St6galnac6, St7, St7l, St8sia2, St8sia3, St8sia4, St8sia5, St8sia6, Stab1, Stac, Stac2, Stag1, Stag2, Stag3, Stam, Stam2, Stambp, Stap1, Stap2,
Stard10, Stard13, Stard3, Stard3nl, Stard4, Stard5, Stard6, Stard7, Stard9, Stat3, Stat5a, Stat5b, Stat6, Stau1, Stau2, Stbd1, Stc1, Stc2, Steap1, Steap2, Steap3, Stfa3, Stil, Stim1, Stim2,
Stimate, Stip1, Stk10, Stk11, Stk11ip, Stk16, Stk17b, Stk24, Stk25, Stk3, Stk31, Stk32a, Stk32b, Stk32c, Stk33, Stk35, Stk36, Stk38, Stk38l, Stk39, Stk4, Stk40, Stkld1, Stmn1, Stmn2,
Stn1, Stom, Stoml1, Stoml2, Ston1, Ston2, Stox1, Stox2, Stpg1, Stpg2, Stra6, Stra6l, Stra8, Strada, Stradb, Strap, Strbp, Strip1, Strip2, Strn3, Strn4, Stt3a, Stt3b, Stum, Stx11,
Stx12, Stx16, Stx17, Stx18, Stx1a, Stx1b, Stx2, Stx3, Stx4a, Stx5a, Stx6, Stx7, Stx8, Stxbp1, Stxbp2, Stxbp3, Stxbp4, Stxbp5, Stxbp5l, Styk1, Styx, Styxl1, Styxl2, Sub1, Sucla2,
Suclg1, Suclg2, Suco, Suds3, Sufu, Sugct, Sugp2, Sugt1, Sulf1, Sulf2, Sult1d1, Sult2b1, Sult4a1, Sult6b1, Sumf1, Sumf2, Sumo1, Sumo2, Sumo3, Sun1, Suox, Supt16, Supt20, Supt3, Supt4a,
Supt5, Supt7l, Supv3l1, Surf1, Surf2, Surf4, Surf6, Susd1, Susd2, Susd3, Susd4, Susd6, Suv39h2, Suz12, Sv2a, Sv2b, Sv2c, Sval2, Svbp, Svil, Svip, Svop, Swap70, Swi5, Swsap1,
Swt1, Syap1, Sybu, Syce2, Sycn, Sycp3, Syde1, Syde2, Syf2, Syk, Sympk, Syn1, Syn2, Syn3, Syncrip, Syndig1, Syndig1l, Syne1, Syne2, Syne3, Syne4, Syngap1, Syngr1, Syngr2, Syngr3,
Syngr4, Synj1, Synj2, Synj2bp, Synm, Synpo, Synpo2, Synpo2l, Synrg, Syp, Sypl1, Sys1, Syt10, Syt12, Syt13, Syt14, Syt16, Syt2, Syt3, Syt6, Syt7, Syt8, Syt9, Sytl1, Syvn1,
Szrd1, Szt2, T, Tab1, Tab2, Tab3, Tacc1, Tacc2, Tacc3, Taco1, Tada1, Tada2a, Tada2b, Tada3, Taf1, Taf10, Taf11, Taf12, Taf13, Taf15, Taf1a, Taf1b, Taf1c, Taf1d, Taf3,
Taf4, Taf4b, Taf5, Taf5l, Taf6, Taf6l, Taf7, Taf8, Taf9, Tafa3, Tafa4, Tafa5, Tagln, Tagln2, Tagln3, Tal2, Tamalin, Tamm41, Tanc1, Tanc2, Tango2, Tango6, Tank, Taok1, Taok2,
Taok3, Tap1, Tap2, Tapbp, Tapt1, Tarbp1, Tarbp2, Tardbp, Tars1, Tars2, Tars3, Tas1r1, Tasor, Tasor2, Tasp1, Tatdn1, Tatdn2, Tatdn3, Tax1bp1, Tax1bp3, Taz, Tbata, Tbc1d1, Tbc1d10a, Tbc1d10b,
Tbc1d10c, Tbc1d12, Tbc1d13, Tbc1d14, Tbc1d15, Tbc1d16, Tbc1d17, Tbc1d19, Tbc1d2, Tbc1d20, Tbc1d22a, Tbc1d22b, Tbc1d23, Tbc1d24, Tbc1d25, Tbc1d2b, Tbc1d31, Tbc1d32, Tbc1d4, Tbc1d5, Tbc1d7, Tbc1d8, Tbc1d9, Tbc1d9b, Tbca,
Tbcb, Tbcc, Tbccd1, Tbcd, Tbce, Tbcel, Tbck, Tbk1, Tbkbp1, Tbl1x, Tbl1xr1, Tbl2, Tbl3, Tbp, Tbpl1, Tbrg1, Tbrg4, Tbx1, Tbx15, Tbx18, Tbx2, Tbx20, Tbx3, Tbx6, Tbxa2r,
Tc2n, Tcaf1, Tcaf2, Tcaim, Tcam1, Tcea1, Tcea2, Tcea3, Tceal7, Tceal8, Tceal9, Tceanc, Tceanc2, Tcerg1, Tcerg1l, Tcf12, Tcf15, Tcf19, Tcf24, Tcf25, Tcf3, Tcf4, Tcf7, Tcf7l2, Tcfl5,
Tchp, Tcirg1, Tcn2, Tcof1, Tcp1, Tcp11, Tcp11l1, Tcp11l2, Tcta, Tcte2, Tctn1, Tctn3, Tdg, Tdh, Tdp1, Tdp2, Tdpoz4, Tdrd1, Tdrd12, Tdrd3, Tdrd5, Tdrd6, Tdrd7, Tdrd9, Tdrkh,
Tdrp, Tead2, Tead3, Tec, Tecpr1, Tecpr2, Tecr, Tedc1, Tedc2, Teddm2, Tef, Tefm, Telo2, Ten1, Tenm2, Tenm3, Tenm4, Tent2, Tent4a, Tent4b, Tent5a, Tent5b, Tent5c, Tent5d, Tep1,
Terf1, Terf2, Terf2ip, Tert, Tes, Tesc, Tesk1, Tesk2, Tesmin, Tet1, Tet2, Tet3, Tex10, Tex11, Tex14, Tex15, Tex16, Tex19.1, Tex2, Tex22, Tex261, Tex264, Tex30, Tex36, Tex47,
Tex50, Tex9, Tfam, Tfap2b, Tfap2c, Tfap4, Tfb1m, Tfb2m, Tfcp2, Tfcp2l1, Tfdp1, Tfdp2, Tfe3, Tfeb, Tfg, Tfip11, Tfpi, Tfpt, Tfr2, Tfrc, Tg, Tgds, Tgfa, Tgfb1, Tgfb1i1,
Tgfb2, Tgfbi, Tgfbr1, Tgfbr2, Tgfbr3, Tgfbr3l, Tgfbrap1, Tgif1, Tgif2, Tgm1, Tgm2, Tgm3, Tgm4, Tgs1, Tha1, Thada, Thap1, Thap11, Thap12, Thap2, Thap3, Thap4, Thap7, Thbs1, Thbs2,
Thbs3, Them4, Them6, Them7, Themis2, Themis3, Thg1l, Thnsl1, Thnsl2, Thoc1, Thoc2l, Thoc3, Thoc6, Thoc7, Thop1, Thpo, Thra, Thrap3, Thrb, Thsd1, Thsd4, Thsd7a, Thumpd1, Thumpd2, Thumpd3,
Thy1, Thyn1, Tia1, Tial1, Tiam1, Tiam2, Ticam1, Ticam2, Ticrr, Tifa, Tigar, Tigd2, Tigd3, Tigd5, Tigit, Timcc, Timeless, Timm10, Timm10b, Timm13, Timm17a, Timm17b, Timm21, Timm22, Timm23,
Timm44, Timm50, Timm8b, Timm9, Timmdc1, Timp1, Timp2, Timp3, Timp4, Tinagl1, Tinf2, Tiparp, Tipin, Tiprl, Tirap, Tjap1, Tjp1, Tjp2, Tjp3, Tk1, Tk2, Tkfc, Tkt, Tktl2, Tlcd1,
Tlcd2, Tlcd3a, Tlcd3b, Tlcd4, Tlcd5, Tle1, Tle2, Tle3, Tle4, Tle5, Tle6, Tlk1, Tlk2, Tln1, Tlnrd1, Tlr3, Tlr6, Tm2d1, Tm2d2, Tm2d3, Tm4sf1, Tm4sf5, Tm6sf1, Tm7sf2, Tm7sf3,
Tm9sf1, Tm9sf2, Tm9sf3, Tm9sf4, Tma16, Tma7, Tmbim1, Tmbim4, Tmbim6, Tmc6, Tmc7, Tmc8, Tmcc1, Tmcc2, Tmcc3, Tmco1, Tmco4, Tmco6, Tmed1, Tmed10, Tmed2, Tmed3, Tmed4, Tmed5, Tmed6,
Tmed7, Tmed8, Tmed9, Tmeff1, Tmeff2, Tmem101, Tmem102, Tmem106b, Tmem106c, Tmem107, Tmem108, Tmem109, Tmem11, Tmem115, Tmem116, Tmem117, Tmem119, Tmem120a, Tmem120b, Tmem121, Tmem121b, Tmem123, Tmem125, Tmem126a, Tmem126b,
Tmem127, Tmem128, Tmem129, Tmem131, Tmem131l, Tmem132a, Tmem132b, Tmem132c, Tmem132e, Tmem135, Tmem138, Tmem139, Tmem140, Tmem141, Tmem143, Tmem144, Tmem145, Tmem147, Tmem14c, Tmem150a, Tmem151a, Tmem151b, Tmem154, Tmem156, Tmem158,
Tmem160, Tmem161a, Tmem161b, Tmem163, Tmem164, Tmem165, Tmem167b, Tmem168, Tmem169, Tmem170, Tmem170b, Tmem175, Tmem176a, Tmem176b, Tmem177, Tmem178, Tmem179, Tmem179b, Tmem18, Tmem183a, Tmem184a, Tmem184b, Tmem185a, Tmem185b, Tmem186,
Tmem19, Tmem191, Tmem192, Tmem198, Tmem200a, Tmem200c, Tmem201, Tmem203, Tmem205, Tmem208, Tmem209, Tmem214, Tmem215, Tmem216, Tmem217, Tmem217b, Tmem219, Tmem220, Tmem221, Tmem222, Tmem223, Tmem229a, Tmem229b, Tmem230, Tmem231,
Tmem234, Tmem235, Tmem237, Tmem240, Tmem242, Tmem243, Tmem245, Tmem248, Tmem25, Tmem253, Tmem255b, Tmem258, Tmem259, Tmem260, Tmem263, Tmem265, Tmem266, Tmem267, Tmem268, Tmem269, Tmem270, Tmem275, Tmem33, Tmem35b, Tmem37,
Tmem38a, Tmem38b, Tmem39a, Tmem39b, Tmem40, Tmem41a, Tmem41b, Tmem42, Tmem43, Tmem44, Tmem47, Tmem50a, Tmem50b, Tmem53, Tmem54, Tmem59, Tmem60, Tmem62, Tmem63a, Tmem63b, Tmem63c, Tmem64, Tmem65, Tmem67, Tmem68,
Tmem69, Tmem70, Tmem74b, Tmem79, Tmem80, Tmem86a, Tmem86b, Tmem87a, Tmem87b, Tmem88, Tmem8b, Tmem9, Tmem94, Tmem97, Tmem98, Tmem9b, Tmf1, Tmie, Tmod3, Tmod4, Tmpo, Tmppe, Tmprss11g, Tmprss12, Tmprss13,
Tmsb10, Tmsb4x, Tmt1a, Tmtc1, Tmtc2, Tmtc3, Tmtc4, Tmub1, Tmub2, Tmx1, Tmx2, Tmx3, Tmx4, Tnc, Tnfaip1, Tnfaip2, Tnfaip3, Tnfaip8, Tnfaip8l1, Tnfaip8l3, Tnfrsf11a, Tnfrsf12a, Tnfrsf13c, Tnfrsf1a, Tnfrsf1b,
Tnfrsf21, Tnfrsf22, Tnfrsf23, Tnfrsf8, Tnfrsf9, Tnfsf11, Tnfsf12, Tnfsf18, Tnfsf4, Tnfsf9, Tnfsfm13, Tnik, Tnip1, Tnip2, Tnk1, Tnk2, Tnks, Tnks2, Tnnt1, Tnpo1, Tnpo2, Tnpo3, Tnr, Tnrc18, Tnrc6b,
Tnrc6c, Tns1, Tns2, Tns3, Tob1, Tob2, Toe1, Togaram1, Togaram2, Tollip, Tom1, Tom1l1, Tom1l2, Tomm20, Tomm20l, Tomm22, Tomm34, Tomm40, Tomm40l, Tomm5, Tomm6, Tomm7, Tomm70a, Top1, Top1mt,
Top2a, Top2b, Top3a, Top3b, Top6bl, Topbp1, Topors, Toporsl, Tor1a, Tor1aip1, Tor1aip2, Tor1b, Tor2a, Tor3a, Tox, Tox2, Tox3, Tox4, Tpbg, Tpbgl, Tpcn1, Tpd52, Tpd52l1, Tpd52l2, Tpgs1,
Tpgs2, Tph1, Tph2, Tpi1, Tpk1, Tpm1, Tpm2, Tpm3, Tpm4, Tpmt, Tpp1, Tpp2, Tppp, Tppp3, Tpr, Tpra1, Tprg1l, Tprkb, Tprn, Tpsg1, Tpst1, Tpst2, Tpt1, Tpx2, Tra2a,
Tra2b, Trabd, Trabd2b, Trac, Tradd, Traf2, Traf3, Traf3ip2, Traf3ip3, Traf4, Traf5, Traf6, Traf7, Trafd1, Traip, Traj12, Traj32, Traj33, Traj49, Trak1, Trak2, Tram1, Tram2, Trank1, Trap1,
Trappc1, Trappc10, Trappc11, Trappc13, Trappc14, Trappc2b, Trappc2l, Trappc3, Trappc4, Trappc6b, Trappc8, Trappc9, Trav12-1, Trav13-2, Trav7-5, Trbj1-6, Trbj1-7, Trbv12-1, Trbv12-2, Trbv13-1, Trbv26, Trbv31, Trdmt1, Trex1, Trex2,
Trgv7, Trh, Triap1, Trib1, Trib2, Trib3, Tril, Trim12c, Trim13, Trim14, Trim16, Trim17, Trim2, Trim21, Trim23, Trim24, Trim25, Trim26, Trim27, Trim28, Trim3, Trim30b, Trim32, Trim34a, Trim35,
Trim36, Trim37, Trim39, Trim41, Trim44, Trim46, Trim47, Trim56, Trim59, Trim6, Trim62, Trim67, Trim68, Trim7, Trim71, Trim8, Trim9, Trio, Triobp, Trip10, Trip11, Trip12, Trip13, Trip4, Trip6,
Triqk, Trir, Trit1, Trmo, Trmt1, Trmt10a, Trmt10c, Trmt11, Trmt112, Trmt13, Trmt1l, Trmt2a, Trmt2b, Trmt44, Trmt5, Trmt6, Trmt61a, Trmt9b, Trmu, Trnau1ap, Trnp1, Trnt1, Tro, Troap, Trp53,
Trp53bp1, Trp53bp2, Trp53i11, Trp53i13, Trp53inp1, Trp53inp2, Trp53rka, Trp53rkb, Trpa1, Trpc1, Trpc3, Trpc4ap, Trpc7, Trpm3, Trpm4, Trpm5, Trpm7, Trpm8, Trps1, Trpt1, Trpv2, Trpv4, Trpv6, Trrap, Trub1,
Trub2, Tsacc, Tsc1, Tsc2, Tsc22d1, Tsc22d2, Tsc22d4, Tsen15, Tsen2, Tsen34, Tsen54, Tsfm, Tsg101, Tsga10, Tshr, Tshz2, Tshz3, Tsku, Tsn, Tsnax, Tsnaxip1, Tspan1, Tspan11, Tspan13, Tspan14,
Tspan15, Tspan17, Tspan18, Tspan2, Tspan3, Tspan31, Tspan33, Tspan4, Tspan5, Tspan7, Tspan8, Tspan9, Tspo, Tspoap1, Tspyl1, Tspyl2, Tspyl3, Tsr1, Tsr2, Tsr3, Tssc4, Tssk3, Tssk6, Tst, Tstd1,
Tstd2, Ttbk2, Ttc1, Ttc12, Ttc13, Ttc14, Ttc16, Ttc17, Ttc19, Ttc21a, Ttc21b, Ttc22, Ttc23, Ttc27, Ttc28, Ttc29, Ttc3, Ttc33, Ttc34, Ttc39a, Ttc39b, Ttc39d, Ttc4, Ttc41, Ttc5,
Ttc7, Ttc7b, Ttc8, Ttc9, Ttc9b, Ttc9c, Ttf1, Ttf2, Tti1, Tti2, Ttk, Ttl, Ttll1, Ttll10, Ttll11, Ttll12, Ttll13, Ttll3, Ttll4, Ttll5, Ttll6, Ttll7, Ttn, Ttpal, Ttyh1,
Ttyh2, Ttyh3, Tub, Tuba1a, Tuba1b, Tuba1c, Tuba3a, Tuba4a, Tuba8, Tubb2a, Tubb2b, Tubb3, Tubb4b, Tubb5, Tubb6, Tubd1, Tube1, Tubg1, Tubg2, Tubgcp2, Tubgcp3, Tubgcp4, Tubgcp5, Tubgcp6, Tufm,
Tulp1, Tulp3, Tulp4, Tunar, Tusc1, Tusc2, Tusc3, Tut1, Tut4, Tut7, Tvp23a, Tvp23b, Twf1, Twf2, Twist1, Twnk, Twsg1, Txlna, Txlng, Txn1, Txn2, Txndc11, Txndc12, Txndc15, Txndc16,
Txndc17, Txndc5, Txndc9, Txnip, Txnl1, Txnl4a, Txnl4b, Txnrd1, Txnrd2, Txnrd3, Tyms, Tyro3, Tyrp1, Tysnd1, Tyw1, Tyw2, Tyw3, Tyw5, Tzmp1, U2af1, U2af1l4, U2af2, U2surp, Uaca, Uap1,
Uap1l1, Uba1, Uba2, Uba3, Uba5, Uba52, Uba6, Ubac1, Ubac2, Ubald1, Ubald2, Ubap1, Ubap2, Ubap2l, Ubash3b, Ubb, Ubc, Ube2a, Ube2b, Ube2c, Ube2d1, Ube2d2a, Ube2d3, Ube2e1, Ube2e2,
Ube2e3, Ube2f, Ube2g1, Ube2g2, Ube2h, Ube2i, Ube2j1, Ube2j2, Ube2k, Ube2l3, Ube2l6, Ube2m, Ube2n, Ube2o, Ube2q1, Ube2q2, Ube2ql1, Ube2r2, Ube2s, Ube2t, Ube2v1, Ube2v2, Ube2w, Ube2z, Ube3a,
Ube3b, Ube3c, Ube3d, Ube4a, Ube4b, Ubfd1, Ubiad1, Ubl3, Ubl4a, Ubl5, Ubl7, Ublcp1, Ubn1, Ubn2, Ubp1, Ubqln1, Ubqln2, Ubqln4, Ubr1, Ubr2, Ubr3, Ubr4, Ubr5, Ubr7, Ubtd1,
Ubtd2, Ubxn1, Ubxn10, Ubxn11, Ubxn2a, Ubxn2b, Ubxn4, Ubxn6, Ubxn7, Ubxn8, Uchl1, Uchl3, Uchl5, Uck1, Uck2, Uckl1, Ucn, Ucp1, Ucp2, Uevld, Ufd1, Ufl1, Ufm1, Ufsp1, Ufsp2,
Ugcg, Ugdh, Uggt1, Uggt2, Ugp2, Ugt1a6a, Ugt1a6b, Ugt8a, Uhmk1, Uhrf1, Uhrf2, Uimc1, Ulbp1, Ulk1, Ulk2, Ulk3, Umad1, Unc119, Unc119b, Unc13a, Unc13b, Unc13d, Unc45a, Unc50, Unc5a,
Unc5b, Unc5cl, Unc5d, Unc79, Unc80, Unc93b1, Uncx, Unk, Unkl, Upf1, Upf2, Upf3a, Upk2, Upk3bl, Upp1, Upp2, Uqcc1, Uqcc2, Uqcc3, Uqcc4, Uqcc5, Uqcc6, Uqcr10, Uqcr11, Uqcrb,
Uqcrc1, Uqcrc2, Uqcrfs1, Uqcrh, Uqcrq, Urah, Urb1, Urb2, Urgcp, Uri1, Urm1, Urod, Uros, Usb1, Use1, Usf1, Usf2, Usf3, Ush1c, Ush1g, Ushbp1, Uso1, Usp1, Usp10, Usp12,
Usp13, Usp14, Usp15, Usp16, Usp18, Usp19, Usp2, Usp20, Usp21, Usp22, Usp24, Usp25, Usp27x, Usp28, Usp3, Usp30, Usp31, Usp32, Usp33, Usp34, Usp35, Usp36, Usp37, Usp38, Usp39,
Usp4, Usp40, Usp42, Usp43, Usp45, Usp46, Usp47, Usp48, Usp49, Usp5, Usp53, Usp54, Usp6nl, Usp8, Usp9x, Uspl1, Ust, Utf1, Utp11, Utp14a, Utp14b, Utp15, Utp18, Utp20, Utp23,
Utp25, Utp3, Utp4, Utp6, Uvrag, Uvssa, Uxs1, Uxt, Vac14, Vamp1, Vamp2, Vamp3, Vamp4, Vamp5, Vamp8, Vangl1, Vangl2, Vapa, Vapb, Vars1, Vars2, Vash2, Vasp, Vat1l, Vav2,
Vax2, Vcan, Vcf1, Vcl, Vcpip1, Vcpkmt, Vdac1, Vdac2, Vdac3, Vdr, Vegfa, Vegfb, Vegfc, Vezf1, Vezt, Vgf, Vgll2, Vgll3, Vgll4, Vhl, Vill, Vim, Vip, Vipas39, Vipr1,
Vipr2, Virma, Vit, Vkorc1, Vkorc1l1, Vldlr, Vma12, Vma21, Vma22, Vmac, Vmn1r193, Vmn1r194, Vmn1r204, Vmn1r34, Vmn1r4, Vmn2r19, Vmn2r24, Vmn2r77, Vmn2r87, Vmn2r99, Vmp1, Vpreb1a, Vps11, Vps13a, Vps13b,
Vps13c, Vps13d, Vps16, Vps18, Vps25, Vps26a, Vps26b, Vps26c, Vps28, Vps29, Vps33a, Vps33b, Vps35, Vps35l, Vps36, Vps37a, Vps37b, Vps37c, Vps37d, Vps39, Vps45, Vps4a, Vps4b, Vps50, Vps51,
Vps52, Vps53, Vps54, Vps72, Vps8, Vps9d1, Vrk1, Vrk2, Vrk3, Vrtn, Vsig10, Vsir, Vstm2b, Vstm2l, Vstm5, Vta1, Vti1a, Vti1b, Vwa3a, Vwa5a, Vwa5b1, Vwa5b2, Vwa8, Vwc2l, Vwf,
Wac, Wapl, Wars1, Wars2, Wasf1, Wasf2, Washc1, Washc2, Washc3, Washc4, Washc5, Wasl, Wbp1, Wbp11, Wbp1l, Wbp2, Wbp4, Wdfy1, Wdfy2, Wdfy3, Wdhd1, Wdpcp, Wdr1, Wdr11, Wdr12,
Wdr13, Wdr17, Wdr18, Wdr19, Wdr24, Wdr25, Wdr26, Wdr31, Wdr33, Wdr36, Wdr37, Wdr38, Wdr4, Wdr41, Wdr43, Wdr44, Wdr45, Wdr45b, Wdr46, Wdr47, Wdr48, Wdr5, Wdr53, Wdr54, Wdr55,
Wdr59, Wdr5b, Wdr6, Wdr62, Wdr7, Wdr70, Wdr72, Wdr73, Wdr74, Wdr75, Wdr76, Wdr77, Wdr81, Wdr82, Wdr83, Wdr83os, Wdr86, Wdr89, Wdr90, Wdr91, Wdr93, Wdsub1, Wdtc1, Wee1, Wfdc10,
Wfdc2, Wfdc3, Wfikkn1, Wfs1, Whamm, Whr1, Whrn, Wif1, Wipf1, Wipf2, Wipf3, Wipi1, Wipi2, Wiz, Wls, Wnk1, Wnk2, Wnk4, Wnt1, Wnt10b, Wnt11, Wnt16, Wnt3, Wnt4, Wnt5a,
Wnt5b, Wnt6, Wnt7a, Wnt7b, Wnt8a, Wnt9a, Wnt9b, Wrap53, Wrap73, Wrn, Wrnip1, Wsb1, Wsb2, Wscd1, Wscd2, Wtap, Wtip, Wwc1, Wwc2, Wwox, Wwp1, Wwp2, Wwtr1, Xab2, Xaf1,
Xbp1, Xdh, Xk, Xkr4, Xkr5, Xkr6, Xkr8, Xndc1, Xntrpc, Xpa, Xpc, Xpnpep1, Xpnpep2, Xpnpep3, Xpo1, Xpo4, Xpo5, Xpo6, Xpo7, Xpot, Xpr1, Xrcc1, Xrcc2, Xrcc3, Xrcc5,
Xrcc6, Xrn1, Xrn2, Xrra1, Xtbd1, Xxylt1, Xylt1, Xylt2, Yae1d1, Yaf2, Yap1, Yars1, Yars2, Ybx1, Ybx2, Ybx3, Ydjc, Yeats2, Yeats4, Yes1, Yif1a, Yif1b, Yipf1, Yipf2, Yipf3,
Yipf4, Yipf5, Yipf6, Yjefn3, Yju2, Yju2b, Ykt6, Ylpm1, Yme1l1, Yod1, Ypel1, Ypel2, Ypel3, Ypel4, Ypel5, Yrdc, Ythdc1, Ythdf1, Ythdf2, Ythdf3, Ywhab, Ywhae, Ywhag, Ywhah, Ywhaq,
Ywhaz, Yy1, Yy2, Zbed3, Zbed4, Zbed6, Zbp1, Zbtb1, Zbtb11, Zbtb12, Zbtb14, Zbtb16, Zbtb17, Zbtb18, Zbtb2, Zbtb20, Zbtb21, Zbtb22, Zbtb24, Zbtb25, Zbtb26, Zbtb3, Zbtb33, Zbtb34, Zbtb35,
Zbtb37, Zbtb38, Zbtb39, Zbtb4, Zbtb40, Zbtb41, Zbtb42, Zbtb43, Zbtb44, Zbtb45, Zbtb47, Zbtb48, Zbtb49, Zbtb6, Zbtb7a, Zbtb7b, Zbtb7c, Zbtb8a, Zbtb8b, Zbtb8os, Zbtb9, Zc2hc1a, Zc2hc1b, Zc2hc1c, Zc3h10,
Zc3h11a, Zc3h12a, Zc3h12b, Zc3h12c, Zc3h13, Zc3h14, Zc3h15, Zc3h18, Zc3h3, Zc3h4, Zc3h6, Zc3h7a, Zc3h8, Zc3hav1, Zc3hav1l, Zc3hc1, Zcchc10, Zcchc14, Zcchc17, Zcchc18, Zcchc2, Zcchc24, Zcchc4, Zcchc7, Zcchc8,
Zcchc9, Zcrb1, Zcwpw1, Zdbf2, Zdhhc1, Zdhhc12, Zdhhc13, Zdhhc14, Zdhhc15, Zdhhc16, Zdhhc17, Zdhhc18, Zdhhc2, Zdhhc20, Zdhhc21, Zdhhc23, Zdhhc24, Zdhhc3, Zdhhc4, Zdhhc5, Zdhhc6, Zdhhc7, Zdhhc8, Zeb1, Zeb2,
Zer1, Zfand1, Zfand2a, Zfand2b, Zfand3, Zfand4, Zfand5, Zfas1, Zfat, Zfc3h1, Zfhx2, Zfhx3, Zfhx4, Zfp1, Zfp1006, Zfp105, Zfp106, Zfp11, Zfp110, Zfp111, Zfp112, Zfp113, Zfp114, Zfp119a, Zfp119b,
Zfp12, Zfp128, Zfp13, Zfp141, Zfp142, Zfp143, Zfp146, Zfp148, Zfp160, Zfp169, Zfp174, Zfp180, Zfp184, Zfp185, Zfp189, Zfp2, Zfp202, Zfp207, Zfp212, Zfp213, Zfp217, Zfp219, Zfp229, Zfp235, Zfp236,
Zfp239, Zfp24, Zfp248, Zfp251, Zfp26, Zfp260, Zfp263, Zfp266, Zfp267, Zfp27, Zfp276, Zfp277, Zfp28, Zfp280b, Zfp280d, Zfp281, Zfp282, Zfp286, Zfp287, Zfp292, Zfp296, Zfp30, Zfp316, Zfp318, Zfp319,
Zfp322a, Zfp326, Zfp329, Zfp334, Zfp335, Zfp346, Zfp35, Zfp354a, Zfp354b, Zfp354c, Zfp358, Zfp36, Zfp362, Zfp365, Zfp367, Zfp369, Zfp36l1, Zfp36l2, Zfp37, Zfp382, Zfp384, Zfp385a, Zfp385b, Zfp385c, Zfp386,
Zfp39, Zfp395, Zfp397, Zfp398, Zfp40, Zfp407, Zfp408, Zfp41, Zfp410, Zfp414, Zfp420, Zfp422, Zfp423, Zfp426, Zfp428, Zfp438, Zfp444, Zfp446, Zfp449, Zfp451, Zfp458, Zfp46, Zfp462, Zfp467, Zfp473,
Zfp488, Zfp503, Zfp507, Zfp51, Zfp511, Zfp512, Zfp512b, Zfp513, Zfp516, Zfp518a, Zfp518b, Zfp521, Zfp523, Zfp524, Zfp526, Zfp532, Zfp536, Zfp54, Zfp553, Zfp558, Zfp560, Zfp566, Zfp568, Zfp57, Zfp574,
Zfp575, Zfp579, Zfp580, Zfp592, Zfp593, Zfp593os, Zfp595, Zfp597, Zfp598, Zfp60, Zfp605, Zfp606, Zfp607b, Zfp608, Zfp609, Zfp61, Zfp612, Zfp617, Zfp62, Zfp622, Zfp623, Zfp628, Zfp629, Zfp637, Zfp638,
Zfp639, Zfp64, Zfp641, Zfp644, Zfp646, Zfp65, Zfp652, Zfp653, Zfp655, Zfp658, Zfp661, Zfp663, Zfp664, Zfp667, Zfp668, Zfp672, Zfp68, Zfp687, Zfp688, Zfp689, Zfp69, Zfp691, Zfp692, Zfp696, Zfp7,
Zfp703, Zfp704, Zfp706, Zfp707, Zfp708, Zfp709, Zfp710, Zfp712, Zfp715, Zfp719, Zfp729a, Zfp738, Zfp74, Zfp740, Zfp746, Zfp747, Zfp748, Zfp750, Zfp760, Zfp764, Zfp764l1, Zfp768, Zfp770, Zfp771, Zfp777,
Zfp784, Zfp786, Zfp787, Zfp788, Zfp790, Zfp791, Zfp799, Zfp800, Zfp808, Zfp809, Zfp81, Zfp810, Zfp82, Zfp821, Zfp827, Zfp830, Zfp839, Zfp84, Zfp846, Zfp85, Zfp850, Zfp865, Zfp866, Zfp867, Zfp868,
Zfp87, Zfp871, Zfp874a, Zfp874b, Zfp882, Zfp9, Zfp90, Zfp91, Zfp92, Zfp93, Zfp933, Zfp938, Zfp94, Zfp940, Zfp945, Zfp946, Zfp948, Zfp949, Zfp950, Zfp953, Zfp956, Zfp959, Zfp960, Zfp961, Zfp963,
Zfp975, Zfp976, Zfp977, Zfp984, Zfp994, Zfpl1, Zfpm1, Zfr, Zfr2, Zfx, Zfyve1, Zfyve16, Zfyve19, Zfyve21, Zfyve26, Zfyve27, Zfyve28, Zfyve9, Zglp1, Zgpat, Zgrf1, Zhx1, Zhx2, Zhx3, Zic1,
Zic4, Zim1, Zkscan1, Zkscan17, Zkscan2, Zkscan3, Zkscan4, Zkscan5, Zkscan6, Zkscan8, Zmat1, Zmat2, Zmat4, Zmat5, Zmiz1, Zmiz2, Zmpste24, Zmym1, Zmym2, Zmym3, Zmym4, Zmym5, Zmym6, Zmynd11, Zmynd12,
Zmynd19, Zmynd8, Znfx1, Zng1, Znhit1, Znhit2, Znhit3, Znhit6, Znrd2, Znrf1, Znrf2, Znrf3, Zpbp, Zpbp2, Zpr1, Zranb1, Zranb2, Zranb3, Zrsr2, Zrsr2-ps1, Zscan10, Zscan12, Zscan2, Zscan20, Zscan21,
Zscan22, Zscan25, Zscan26, Zscan29, Zswim1, Zswim3, Zswim4, Zswim5, Zswim6, Zswim7, Zswim8, Zswim9, Zup1, Zw10, Zwilch, Zwint, Zxdc, Zyg11b, Zyx, Zzef1, Zzz3
